Organism: Homo sapiens
Source: DSigDB
Evidence: PubChem bioassay activity

Targets (4):
- AR (androgen receptor): Potency 0.1199 uM; Ratio Potency (uM) 0.15089 uM; Potency 1.0591 uM; Ratio Potency (uM) 2.13138 uM
- ESR1 (estrogen receptor 1): Potency 10.5909 uM
- NFE2L2 (NFE2 like bZIP transcription factor 2): Potency 29.847 uM
- NR3C1 (nuclear receptor subfamily 3 group C member 1): Potency 18.9959 uM

Compound: oxendolone
